tooth 5V
Danio rerio, ZFIN single-gene phenotypes, by affected structure or process

Ceratobranchial 5 tooth which is the posteriormost tooth in the ventral tooth row.

Identifier: ZFA:0001142
Parent terms: is a ceratobranchial 5 primary tooth; part of ventral tooth row
Aspect: zebrafish anatomy

Genes whose perturbation gives this phenotype (2):
- fosab (Fos proto-oncogene, AP-1 transcription factor subunit b): (absent) WT + MO2-fosab ZDB-PUB-230904-62; (absent) WT + CRISPR1-fosab + CRISPR2-fosab ZDB-PUB-230904-62
- pitx2 (paired-like homeodomain 2): (absent) pitx2<sny6/sny6> (AB/TU) ZDB-PUB-160615-2; (absent) pitx2<sny7/sny7> (AB/TU) ZDB-PUB-160615-2
